Gene set: NCI-H2066
Species: Homo sapiens
Database: Harmonizome dataset Sanger Dependency Map Cancer Cell Line Proteomics
Description: cell line derived from Squamous Cell Lung Carcinoma Tumour (Cell Model Passports, SIDM00711)
Link: https://cellmodelpassports.sanger.ac.uk/passports/SIDM00711
Set type: cell line
Association: gene-cell line associations by differential expression of genes across cell lines
Measurement: protein expression by mass spectrometry

Higher abundance (98):
PURB ABCC3 PCYT1A FKBP2 CCNH KLHL7 IGF2BP3 WDR75 ADAM10 KIF7 USO1 NUBPL CCS BET1 CCNYL1 HIBADH PNKP MYO18A EHD1 STXBP2 ZNRF2 GCC2 GNAT2 CPPED1 FLNB
GORASP2 ANK3 PRKAA1 AGR2 BRINP2 G3BP2 ACTR1B HDHD3 SCFD1 STX5 GCLC PDCD6 SMIM8 KIF5A SMCHD1 ITIH2 TMED5 GOLIM4 ALDH3B1 RTN3 NADK2 PAIP1 CHMP2B FOXRED1 NAPRT
PGP HSPE1 SRI CLPP PDXK CDC73 PTGR1 COG5 TRAPPC6B CAMK2D TMPO STS ROCK1 PDZD11 PALM FAM177A1 KIAA1671 ECI1 TRAPPC1 PPIG NNT ZC3HAV1 SERF2 MFF BCKDHB
TJP2 PCM1 VAPA GPC6 SPR GNAI1 PLCD3 OSBPL1A ATP7A C2orf72 SLC23A3 RIPK1 COG6 SDHAF2 GFPT1 MIA2 AKR1B10 LMO7 UGDH MFN1 ARMC10 ATF2 PPIL2

Lower abundance (98):
ACAA1, AGPS, AHCYL1, ANXA8L1, ARHGEF39, BAG5, C8orf33, CALCOCO1, CCNT1, CDC42EP1, CLN5, COX4I1, CRIPT, DBH, DCAF16, DDX5, DDX54, DNASE1L1, EPN3, ERO1B, ESRP2, FANCI, GAK, GEMIN4, GEMIN8,
GID8, GNL3, GOSR2, GTF3C1, GTF3C3, GTF3C5, HCLS1, HLA-A, HSD17B4, IRF5, JCAD, KRT9, KYNU, LCP1, LPGAT1, LRRC37A5P, LRRC7, LRRC8D, MANF, MESTP1, MIR513A1, MPG, MPHOSPH8, MRPS18B, MRPS25,
MTG2, MYOZ2, NAAA, NOC3L, NOC4L, NOL7, NOP16, NOP9, NPM1, PDE10A, PDLIM4, PEX19, PHF3, PI4K2A, PIN4, PRMT1, RAB35, RAF1, RBM3, RCN1, RHOB, RILPL1, RNASEH2B, RPL37A, RPL7L1,
RPP30, SCP2, SDE2, SELENOS, SMG8, SMPD1, SRFBP1, TAF12, TIA1, TICRR, TOMM34, TRIM28, TRMT61A, TUBB2A, TXLNG, TXN2, UPF2, UTP15, VEZF1, WASF1, WRAP53, ZNF318, ZNF428
